PMC3059752__F3
Homo sapiens, Harmonizome dataset PFOCR Pathway Figure Associations 2023

Knowledge-based pathway analysis (Genomatix BiblioSphere Software) indicating the network of high BMI-associated genes (Pathway Figure Optical Character Recognition, )

Study: PMC3059752
Link: https://pfocr.wikipathways.org/figures/PMC3059752__F3.html
Set type: pathway

Genes (10):
PDZRN3, INSIG1, MAF, SOX4, RHOU, SFN, ANTXR2, JAG1, EFS, ANPEP
